PMC6116402 F2
Homo sapiens, Enrichr library PFOCR Pathways 2023

Study: PMC6116402
Set type: genes read from a pathway figure of a published paper
Resource: https://pfocr.wikipathways.org/

Genes (16):
- PLAUR (plasminogen activator, urokinase receptor)
- GATA2 (GATA binding protein 2)
- JUN (Jun proto-oncogene, AP-1 transcription factor subunit)
- FOSL1 (FOS like 1, AP-1 transcription factor subunit)
- HSPA1A (heat shock protein family A (Hsp70) member 1A)
- KLF6 (KLF transcription factor 6)
- ATF3 (activating transcription factor 3)
- JUNB (JunB proto-oncogene, AP-1 transcription factor subunit)
- EIF2AK3 (eukaryotic translation initiation factor 2 alpha kinase 3)
- ITGB3 (integrin subunit beta 3)
- SOCS3 (suppressor of cytokine signaling 3)
- ZFP36 (ZFP36 zinc finger CCCH-type)
- PPP1R15A (protein phosphatase 1 regulatory subunit 15A)
- JUND (JunD proto-oncogene, AP-1 transcription factor subunit)
- FOS (Fos proto-oncogene, AP-1 transcription factor subunit)
- FLT1 (fms related receptor tyrosine kinase 1)
